# age related macular degeneration 7

Organism: Rattus norvegicus
Source: Alliance of Genome Resources disease annotations
Evidence codes: IEA electronic annotation

An age related macular degeneration conferred by variation in the HTRA1 gene on chromosome 10q26.

Associated genes (3):
- Cfb (complement factor B): implicated via orthology, IEA based on CFB (Hsa)
- Htra1 (HtrA serine peptidase 1): implicated via orthology, IEA based on HTRA1 (Hsa)
- C3 (complement C3): implicated via orthology, IEA based on C3 (Hsa)

Identifier: DOID:0110019
Synonyms: ARMD7
Parent terms: is a age related macular degeneration
